# leaf epidermis

Organism: Homo sapiens
Source: Harmonizome dataset TISSUES Text-mining Tissue Protein Expression Evidence Scores
Set type: tissue
Association: protein-tissue associations from automated text-mining of biomedical literature
Measurement: association by text-mining

The blade consists of an upper and a lower layer of closely fitted epidermal cells, including specialized paired guard cells that control the size of tiny pores, or stomata, for gaseous exchange and the release of water vapor (see transpiration). The upper epidermis is usually coated with a waterproof cuticle and contains fewer stomata than the underside, if any at all. (BRENDA Tissue and Enzyme Source Ontology, BTO_0000718)

Genes (708):
PCK2, PCK1, APOLD1, SPX, GUSB, GLDC, MDH1, MDH2, NCKAP1, CAT, MGAM, HAO2, HAO1, DECR1, MYB, DNAH8, SOD2, ME1, FBP1, SEC24B, MMP12, GSR, GLUL, ME2, ATP12A,
ATP4A, PRODH, ME3, DCXR, DSC1, PAPSS1, NLRP2, GPR152, PLVAP, SPEG, GNL1, EXPH5, EMG1, TERF1, BOLL, GLYCTK, ATP11A, DSG1, ARPC2, ZBTB25, DSG3, PSORS1C2, TAF9, ALB, MKS1,
TBL3, KRT10, MDN1, KDELR1, NSA2, SLK, NFXL1, FH, XPOT, YME1L1, PSORS1C1, POC1A, FLG, SUCLG2, PSAT1, NFX1, PGP, TMEM216, HPGDS, CILK1, GAPDH, IDH2, ATN1, UGP2, BTF3,
SLC25A16, ALDH18A1, C6orf15, LIPK, GGPS1, PFDN2, CALM1, SNRK, TGM1, TUBA3D, EXOC7, LOX, SCRT1, TUBA3C, GAST, RAB17, ZNF830, CALM3, CALM2, NIPAL4, ALLC, DKKL1, ARPP21, SHMT2, FAR1,
FDPS, DET1, KRT1, TCF19, AKNA, CTSA, LINS1, RPS16, PGD, ORM2, CCHCR1, HMGA1, KLHL27, SDHAF3, DGAT2L6, NLRX1, TUBA1C, DCD, FLG2, PRPF40B, GSX1, DUSP11, CDK5R1, CD6, ACACB,
MBNL1, ZNF335, CSTA, SS18L1, MRPS7, ELP4, PTGDR, PYGB, PYGL, SDF2, PYGM, INF2, GOT2, ZNF346, TXN, ADGRE1, PGK1, EXOC6B, LGALS4, BZW1, RAB1A, ATG10, MVB12A, CDSN, SHMT1,
TPK1, SLC6A16, SST, TRMT1, CBY1, BBS2, NSMCE2, MKKS, CTU2, YJU2B, MATK, GOT1, HRNR, MNX1, TAGAP, ACP3, INVS, HIP1, FADS3, ALOX12B, ACSL1, ALPG, SLC6A9, ALPL, ALPP,
AGPS, LSM4, G6PD, EDIL3, ECM2, IGSF9, DSC3, SLC6A5, RBBP9, ZNF318, TBCD, AKIP1, TNP2, TCTA, RDH11, RPL21, PNMA2, PPP3R2, HBG2, GSX2, BFSP2, ITGA2, ENTPD4, FDFT1, CASD1,
ROM1, ACACA, SLC6A18, IVL, SHROOM2, SPTBN1, ARHGAP6, TRIM46, ATP5MC2, ATP5MC1, SRM, COG8, TPCN2, FDXR, PAOX, ZNF675, PTOV1, CYFIP1, NHS, TMBIM6, CD79A, SEC23A, UBE2D4, SLC25A3, CYP20A1,
SLC6A17, GFPT2, SLC16A5, ATP5MC3, SLC6A12, CHST8, CHORDC1, UBE2E1, UBE2T, SLC6A13, SDHAF2, FBP2, ENDOU, ATP5PO, EPGN, SUN1, EN1, PI3, NETO2, ELP2, KRT37, LIM2, GSDMA, MED25, PPA1,
SLC16A6, RAB23, TARS1, UBE2E3, ATP6V0A1, NADK, ELK3, LYZ, PMVK, FTH1, LORICRIN, SLC25A20, GCG, SLC10A3, FDX1, TSPO, SEC13, KIFBP, EMX1, KRT5, STPG1, MPG, H4C9, H4C11, H4C12,
H4C4, H4C5, H4C15, H4C1, H4C2, H4C3, H4C6, H4C8, H4C14, DDB1, CIAPIN1, AKR1D1, H4C13, H4C16, EIF3E, LRRC38, LOXL3, CELA2A, TPI1, FZR1, PAH, GPI, CER1, BIN2, PGAM2,
LRBA, SPHK1, PRAMEF20, SYPL1, PIGG, ENTPD1, TNFSF13B, PIK3C2A, ELP1, SLC30A1, SOS2, SLC6A14, FTL, AIPL1, NUDT3, DNAJC15, LOXL4, RORA, GSS, ARF5, PGAM1, SYNCRIP, ERH, PAPSS2, AJAP1,
ADH1A, BPGM, JUP, OR4F29, COASY, UBE2G2, IK, DNAI1, DMRTA1, ABO, CA8, CYP26A1, DNAJC6, SKAP1, UBE2L3, OSTM1, ACRBP, TUBGCP4, ABCC11, ZNF135, ENO1, KRT2, SLC30A5, CPA2, TUBA1A,
TOM1, ANXA11, GOT1L1, LARS1, LACTB, SPOCK1, PCNA, MACF1, ABRA, TGM2, RUNX1T1, SMAD4, PTPRM, SLC6A20, PGM2, TPO, ZFYVE1, MAP4, OR6B2, MTR, TNKS, NPTXR, CGA, AAAS, PC,
CSN1S1, ELOVL5, CA6, KLK15, ACAA2, RPE, PRKN, PYCR1, HK1, DNA2, FICD, UBE2A, PSTPIP1, GAPDHS, IGHV3-30, EEA1, SLC6A15, TXK, NOTCH1, STK16, PPY, CHL1, MAPRE1, ITCH, LEMD3,
HCG4P11, H1-3, HLA-F, PKM, UBE2I, PLCH2, MAP3K5, C4A, SIAE, FRMD6, ACSS2, MVK, ADH4, DSG2, GALK1, RNASET2, NDUFAB1, ADH1B, KLK6, FA2H, HMGCR, NR1H3, UNK, GLRA2, KLK1,
EGLN2, DYRK1B, TFAP2A, SLC27A1, OGA, EEF1A1P6, FASN, TBP, FES, C3, FMN1, RPL32, SCN2A, CA5A, RAB27B, MSI1, MYLK, STS, PTGS1, LOXL2, LOXL1, MTSS1, LXN, DKK3, MAP2K3,
ARNT, TGFBI, CASP14, OCLN, PKP1, CLEC2A, LEFTY1, ACTR2, TNP1, GJB3, CDK8, GNPDA1, AP2B1, UST, ECM1, UGCG, TPCN1, KLK5, INA, COL17A1, NFYB, CPA1, PGRMC2, PCTP, PLA2G2D,
MCM7, SLC6A11, CYTL1, VPS72, NLRP1, DDX46, MYBPC1, SLC6A8, LEFTY2, EFEMP1, KLK8, FBL, EEF1A1, FBLN2, NME1-NME2, NOTUM, BAD, AADAT, SLC6A19, TJP1, KRT4, MAEA, HAS3, CLDN1, ITGAX,
PDP1, EMD, CLDN7, HBD, CAMP, COL4A1, NFYA, TAP1, KLK11, FBLL1, TUB, ABCC8, NME2, ADGRV1, SERPINB1, CRABP2, UROD, DUT, RPL29, KCNJ12, FOXRED1, CAD, EP300, CUTA, SCD,
SERPINA6, CDK7, TRIAP1, SYNE1, UBE2C, BANF1, GGN, AHCY, MARCHF7, F2RL1, MBL2, CFHR1, MAP2K4, TMPRSS15, POR, PCBD1, ARG2, MT2A, NPPB, DVL1, PDSS1, BEAN1, NEGR1, TRHDE, SNN,
C1R, STC2, FKBP2, PMCH, THEM5, SUB1, NALF2, ENTPD8, HBB, BCL2L1, NR2F6, RAPH1, NTSR1, H1-2, MCAM, NONO, CDK9, FOXD3, RPIA, COL7A1, TEF, PRPS2, DAND5, TUFT1, COPS2,
AMT, SLC6A6, TLR3, C1S, CD163, HNMT, PYY, HRH2, SARS1, UNC13B, CTSL, GLUD2, PRSS3, MMP15, AQP1, COL18A1, CFP, SLC6A3, FBXO17, UBE2N, LGALS1, APEH, CTNNA2, GRP, FBXW7,
MIRLET7C, UBE3A, TFF1, NAAA, TBX4, TP63, UBA52, PRPS1, NPR1, PPCS, CDT1, AVPR2, OR10K1, ENTPD3, SMC3, UBE2D2, WDFY2, FAU, VEGFC, KIF1B, ERF, HINT1, HOXC6, TGFB3, HOXB3,
VKORC1, ARG1, TP53, TREH, SMS, UBE2S, CDH17, ARHGDIA, CRK, STK38, IKZF3, ACOT13, MRS2, NBL1, TRO, VIT, ACAA1, CAVIN1, PPIB, GCM2, PALLD, MEOX2, MMP26, HAPLN1, CDKN1C,
CCN2, SKI, CA5B, DSP, FOXL2, WAPL, NDUFA1, LITAF, CSNK2B, BAK1, GLUD1, ALDOC, HOPX, DEFA5, AKR7A2, FKBP1A, XPNPEP1, LDB3, DLX5, TPBG, KERA, ALDOB, SQLE, METTL13, KLRC3,
KRT20, EIF5A, CYCS, TYR, PFKM, ROS1, ARHGEF12, GOLPH3, ARPC3, TSLP, DSE, MAPK9, SIL1, OGT, IL11, CA2, COIL, AMD1, TLR5, CXCL5, FEV, HMOX2, CA4, ATP6AP1, RHD,
HK2, ACE, TLR1, MASP1, EXTL3, OR10K2, CLDN5, MBP
